Organism: Rattus norvegicus
Source: Rat Genome Database disease ontology annotations
Evidence codes: ISO sequence orthology

Genes annotated directly (1):
- Klhl10 (kelch-like family member 10): ISO from OMIM; ISO from ClinVar PMID:25741868

Disease: spermatogenic failure 11
A spermatogenic failure that is characterized by autosomal dominant inheritance of oligozoospermia and in some cases teratozoospermia and/or moderate asthenozoospermia that has material basis in mutation in the KLHL10 gene on chromosome 17q21.
Identifier: DOID:0070180
Synonyms: KLHL10-RELATED CONDITION; SPGF11
Parent terms: is a autosomal dominant disease; is a spermatogenic failure
